Organism: Homo sapiens
Source: Rat Genome Database disease ontology annotations
Evidence codes: IAGP association of genotype and phenotype

Genes annotated directly (1):
- PKD1L1 (polycystin 1 like 1, transient receptor potential channel interacting): IAGP from ClinVar; IAGP from OMIM; IAGP from ClinVar PMID:25741868; 2 more

Disease: visceral heterotaxy 8
A visceral heterotaxy that is characterized by visceral situs inversus associated with complex congenital heart malformations caused by defects in the normal left-right asymmetric positioning of internal organs and that has material basis in homozygous or compound heterozygous mutation in the PKD1L1 gene on chromosome 7p12.
Identifier: DOID:0051022
Synonyms: HTX8; Visceral Heterotaxy 8, Autosomal
Parent terms: is a autosomal recessive disease; is a Visceroatrial Heterotaxy, Autosomal Recessive
